Organism: Caenorhabditis elegans
Source: Alliance of Genome Resources disease annotations
Evidence codes: IEA electronic annotation

Associated genes (2):
- nmy-2 (Myosin-11): implicated via orthology, IEA based on MYH9 (Hsa)
- nmy-1 (Myosin-11): implicated via orthology, IEA based on MYH9 (Hsa)

Disease: Alport syndrome 3A
An Alport syndrome that has material basis in heterozygous mutation in the COL4A3 gene.
Identifier: DOID:0110032
Synonyms: ALPORT SYNDROME, AUTOSOMAL-DOMINANT; ATS3A; AUTOSOMAL DOMINANT ALPORT SYNDROME; autosomal dominant Alport syndrome 3A; renal failure, and sensorineural hearing loss
Parent terms: is a autosomal dominant disease; is a Alport syndrome
